Gene list: 16909116-Table3
Species: Homo sapiens
Database: Harmonizome dataset GeneSigDB Published Gene Signatures
Study: PMID:16909116
Link: http://genesigdb.org/genesigdb/signaturedetail.jsp?signatureId=16909116-Table3
Set type: PubMedID
Association: gene-PubMedID associations by PubMedID of publication reporting gene signature
Measurement: association by data aggregation

Genes (15):
ANKRD1, ANXA8, CALCRL, CCNG1, CFH, CRABP2, CXXC5, EIF2D, FHL1, GCOM1, IRX3, NRAS, NRP2, PRDX2, RBPMS
